Organism: Mus musculus
Source: miEAA, miRTarBase mature

microRNAs (7):
mmu-miR-26a-5p, mmu-miR-758-3p, mmu-miR-466i-5p, mmu-miR-466d-5p, mmu-miR-466k, mmu-miR-466l-5p, mmu-miR-34b-5p

microRNA set: Tbc1d30
